# intermediate stratum of r8BM

Organism: Mus musculus
Source: Enrichr library Allen Brain Atlas
Set type: genes expressed above or below the brain average in a brain structure
Resource: http://www.brain-map.org/

Up-regulated or higher (301):
Runx1, Mcm3, Pou2f3, Bpifa3, Ptchd1, Trpv1, Fignl1, Sgpp1, Crh, Ggct, Bpifa2, Erp27, Lgr5, Sprr1a, Gtf3c5, Baz2b, Dmrta1, Gjd2, Tph2, Cst11, Spon2, Slc22a13, G6pdx, Nox1, Ptprt,
Atp1b4, Lhx5, Elf4, Zfp341, Apcs, Ccdc61, Setbp1, Tut4, Acot8, Hoxd10, Casp8ap2, Vrtn, Mtap, Cabyr, Jkamp, Cdkn2b, Abca4, Usp50, Awat1, Heatr5a, Slc38a9, Aif1, Trib1, Slc10a5, Gbx2,
Papss2, Stx17, Ube2g2, Angptl1, Avl9, Rtkn, Snx22, Zfp786, Emp1, Pla2g6, Mpp4, TAS2R4, St8sia4, Alx1, Bmpr1b, Mrpl46, Kank1, Sncg, Birc3, Or2t6, Ppp1r3a, Ccdc34, Dnajc5b, Lsm14b, Xpnpep2,
Pkd1l2, Nfam1, Cstb, Gabrg1, Col24a1, Plxna3, Tshb, Emilin3, Frrs1, Itga11, Tmc1, Galnt12, Pmel, Rnf115, Mast4, Hlx, Il12rb1, Cd300lg, Tmco1, Dmbt1, Rims4, Hpx, Gnpnat1, Msh6, Klhl25,
Msto1, Sycp3, Lrrc8a, Parn, Nudt22, Ccr6, Gfra3, Rpf1, Irak1bp1, Zfp462, Fggy, Uts2, C8ORF74, Ddx11, Lmx1b, Tbkbp1, Fgf13, Tshz2, Or51d1, Pcnx3, Loxl3, Cd74, Iho1, Kcnj8, C10ORF2,
Pcsk4, Ptpn18, Olig3, Ovca2, Emd, Nanog, Plscr5, Or13a1, Adamts10, Itgae, Fam170b, Edem1, Abhd10, Prdm14, Hars2, Vpreb3, Nfe2l2, Snx6, Ly86, Lipm, Atpsckmt, SLCO6A1, Ndufaf2, Aurka, C16ORF13,
Jmjd8, Egf, Gba1, LOC101929469, Mepe, Tnni3k, Klhl15, Kcnj12, Tmem54, Cndp1, Cd5, Mki67, Cop1, Top2a, Frs3, Lad1, Gemin5, Cdc42ep5, Thada, Clybl, Kank3, Map4k5, Tmem169, Tent5d, Exog,
Gcnt3, Cd80, Alg2, Tcf21, Ift54, Cnga4, Gtse1, Pam16, Tas1r3, Acsl1, Tekt4, Thtpa, Prodh2, Xcl1, Gabra6, Grin3b, Krt31, Magt1, Rufy4, Rad9b, Dsg2, Myh7, Gpr139, Gtf3a, H1f8,
Traf5, Nr1h3, Gp2, Gpr82, Dpysl4, Wdr45, Kcng1, Foxi1, Pus3, Taf1d, Scn9a, Slc2a4, Entrep1, Paqr8, Wnt2b, Kiss1, Ano2, Lrriq4, Lmo2, Ubqln3, Hoxa4, Fbxw8, Srd5a3, Syde2, Dctd,
Stk3, Il20ra, Zc3h12c, Acsm5, Nek6, Pou4f1, Dnajc3, Abtb2, Tigd4, Sfn, Rasgrp3, Aurkb, Abcc2, Palb2, ZNF408, Patl2, Fads3, Myl12b, Parvb, Snrnp35, Serpinf1, Ptpmt1, Ankrd28, Arhgap28, Rem1,
Cnih3, Pot1a, Tcfl5, Armc10, Selenov, Agpat3, Topbp1, Cradd, Efhd1, Fhit, Pm20d2, Or2c1, Pigw, Adamtsl1, Slc25a31, Saxo1, Fut4, Tmem114, Folr2, Gpr45, Tmf1, Thumpd2, Pfkfb1, Zc3h6, Wbp2nl,
Ncoa4, Gbe1, Krtap15-1, Catsperb, Rassf2, Stac, Pdcl3, Ctrl, C10ORF11, Mdc1, Fam170a, Myom3, Dnajb7, Spmap2l, Gsr, Fbxo17, Pou4f3, Slc2a5, Fmn1, Or10j5, Upk1b, Engase, KIAA0391, Tssc4, Ndufaf1,
Krtcap2

Down-regulated or lower (300):
Abhd13 Acot1 Acot2 Acr Actr8 Aebp2 Agbl4 Agbl5 Agpat1 Agrp Ahsa1 Amotl2 Amz2 Angel1 Ankrd26 Ankrd27 Appl1 Arhgap9 Arhgdib Armcx1 Arpc2 Aspscr1 Asrgl1 Atad3a Atat1
Atf7ip B2m Banp Bbs9 Bcap29 Bcar3 Bcl2l14 Bicdl2 Blk Brox C11ORF30 C11ORF68 C17ORF53 C19ORF70 C1qa C1qc C1qtnf4 C4ORF29 C9ORF78 Capg Cbfa2t3 Ccdc60 Ccdc73 Ccdc7a Ccdc91
Ccnb3 Ccnl2 Cd151 Cdnf Cdx1 Ceacam1 Cenpe CES3 Chl1 Chrnd Chtf8 Cirbp Clec10a Clk4 Copb1 Cpox Cpt1b Cspg4 Ctdspl2 Ctps2 Ctu1 Cwc27 Cysltr2 Dab2 Dchs1
Dctn5 Ddx41 Dek Depdc1a Dock6 Dolk Dph3 DYNLT1 Ednrb Eepd1 Ehhadh Eif2b5 Ell Emilin1 Eng Enpp1 Ereg Errfi1 Eya3 Fam133b Fam161b Fam167a Fam20a Fam32a Fam81a
Fbxl20 Fbxo4 Fcho1 Fgf17 Fgf3 Fgfbp1 Fgfr4 Fkbp4 Flcn Fmod Fosb Foxi3 FUT10 Gapvd1 Gatd1 Gfra2 Gga1 Gja4 Glrx2 Glyctk Gnai2 Grik2 Gsg1 Gtpbp6 Hmg20a
Hsd17b4 Hsf5 Htra3 Hvcn1 Icam5 Iffo2 Ifrd1 Ifrd2 Irf2bp1 Itga4 Itgam Kcnip3 Kcnk16 Kdm3a Kif2b Klhdc4 Ky Lcn2 Lrrc2 Lsm5 Lysmd4 Mad2l2 Maff Mapkapk5 Mark3
Matr3 Maz Mccc2 Mettl25b Mkrn2 Mnt Mospd2 Mprip Mrc1 Mri1 Mrpl53 Msc Mtfr1 Mtmr4 Naa35 Narf Neu3 Niban2 Nme6 Nnat Npepps Nr2f2 Ntn1 Nudt2 Nup107
Nusap1 Osbp2 Osbpl2 Oxnad1 Pank3 Parp8 Pax1 Pcdhgb5 Pdzd2 Pdzd4 Pelp1 Per2 Pgls Phf1 Piga Pigl Pigs Pigyl Plat Plec Plekhh2 Plxdc1 Pogk Pola2 Polr2d
Pou1f1 Ppdpf Prdm16 Prkcq Prkg1 Prokr1 Prr11 Prss58 Psmc3ip Psmd14 Ptk2 Ptprz1 Qrfpr Rai2 Rapgefl1 Rbm12 Rbm8a Rcn3 Rdh16 Rexo1 Rictor Ripk4 Rnasek Rnf141 Rnf5
Rrs1 Rsl24d1 Sec22a Sema3f Serpinf2 Setd3 Siglecl1 Sike1 Sirt7 Six2 Slc25a45 Slc2a1 Slc30a2 Slc37a3 Slc39a4 Slc7a11 Smtnl1 Spag7 St6gal1 St8sia2 Stk16 Stx3 Sugp2 Sys1 Taf4
Taf6l Tbc1d10a Tecpr1 Tgm1 Thbs1 Tia1 Tmbim6 Tmem132a Tmem150a Tmem222 Tmem86a Tmie Tnpo1 Tpk1 Trappc9 Tril Trim17 Trim60 Trit1 Trp53i11 Tsnaxip1 Tspan15 Tubgcp2 Tusc3 Twsg1
Txnl4a U2af2 Uaca Ubl7 Ubr7 Unc13b Usp30 Usp4 Vasp Wbp11 Whamm Whr1 Wipi1 Wnt3a Wwtr1 Xrcc2 Zbtb5 Zbtb8a Zc3h12d Zfp335 Zgpat Zmynd10 ZNF644 ZNF705A Zwilch
